GO term: positive regulation of receptor signaling pathway via STAT
Species: Homo sapiens
Database: Gene Ontology annotations
Description: Any process that activates or increases the frequency, rate or extent of receptor signaling pathway via STAT.
Identifier: GO:1904894
Synonyms: positive regulation of kinase activated-STAT cascade; positive regulation of kinase-STAT cascade; positive regulation of STAT signalling pathway; up regulation of kinase activated-STAT cascade; up regulation of kinase-STAT cascade; up regulation of STAT cascade
Parent terms: is a positive regulation of signal transduction; is a regulation of receptor signaling pathway via STAT
Regulates: positively regulates cell surface receptor signaling pathway via STAT
Child terms with annotated genes: positive regulation of receptor signaling pathway via JAK-STAT (47)
Aspect: biological process
Evidence codes: IDA direct assay; IEA electronic annotation; IGI genetic interaction; ISS sequence or structural similarity

Genes annotated directly (10):
- TGFB1 (transforming growth factor beta 1): involved in, IDA (has input STAT3; occurs in smooth muscle cell of the pulmonary artery; part of transforming growth factor beta receptor signaling pathway) PMID:28467929
- CRLF2 (cytokine receptor like factor 2): involved in, IDA PMID:11418668
- IL6 (interleukin 6): acts upstream of, IGI with RNAcentral:URS000000B1C9_9606, RNAcentral:URS00005A4DCF_9606 (has input STAT3; occurs in endothelial cell of umbilical vein) PMID:30670152 | involved in, IEA
- LIF (LIF interleukin 6 family cytokine): involved in, IDA (part of leukemia inhibitory factor signaling pathway) PMID:20624457
- MGAT5 (alpha-1,6-mannosylglycoprotein 6-beta-N-acetylglucosaminyltransferase): involved in, IDA PMID:24846175
- NLK (nemo like kinase): involved in, ISS; IEA
- NMI (N-myc and STAT interactor): involved in, IDA PMID:25088258
- TSLP (thymic stromal lymphopoietin): involved in, IDA PMID:11418668; IDA PMID:24850429
- CCL5 (C-C motif chemokine ligand 5): involved in, IDA (part of chemokine (C-C motif) ligand 5 signaling pathway) PMID:9417081
- IL7R (interleukin 7 receptor): involved in, IDA PMID:11418668

Shown not to apply (1):
- TSLP : involved in, IDA PMID:24850429

Further genes annotated to more specific terms (45):
IFNL1 CAMK2A IL12RB1 OCIAD1 PRL CYP1B1 GH1 EP300 IL12RB2 HES1 PTK6 CPAP HES5 IL23R NOTCH1 CSF2RA ADIPOR1 CSH2 IL10 IL12A IL23A PTK2B PRLR IL5 IL26
KIT IL10RA ERBB4 WDR48 GH2 F2 JAK2 IL10RB CSH1 MIR221 USP1 GHR IL12B CRLF3 CALM1 F2R OCIAD2 LEP CSHL1 PIBF1
